# D-xylulokinase activity

Organism: Candida albicans SC5314
Source: Gene Ontology annotations
Aspect: molecular function
Evidence codes: IBA biological aspect of ancestor

Catalysis of the reaction: D-xylulose + ATP = D-xylulose 5-phosphate + ADP + H+.

Genes annotated directly (1):
- XKS1 (xylulokinase): enables, IBA

Identifier: GO:0004856
Parent terms: is a phosphotransferase activity, alcohol group as acceptor; is a carbohydrate kinase activity
